# blood vessel endothelial cell fate specification

Organism: Rattus norvegicus
Source: Gene Ontology annotations
Aspect: biological process
Evidence codes: ISO sequence orthology

The process involved in the specification of identity of a blood vessel endothelial cell. Once specification has taken place, a cell will be committed to differentiate down a specific pathway if left in its normal environment. A blood vessel endothelial cell is an endothelial cell of the vascular tree, which includes blood vessels and lymphatic vessels.

Genes annotated directly (1):
- Rbpj (recombination signal binding protein for immunoglobulin kappa J region): involved in, ISO

Further genes annotated to more specific terms (3):
Sptbn4 Dll1 Flvcr2

Identifier: GO:0097101
Parent terms: is a endothelial cell fate specification; part of blood vessel endothelial cell fate commitment
Child terms with annotated genes: endothelial tip cell fate specification (2); endothelial stalk cell fate specification (1)
